micro-ribonucleoprotein complex
Homo sapiens, Harmonizome dataset GO Cellular Component Annotations 2015

A complex containing both protein and micro-RNA (miRNA) molecules. miRNAs are approximately 22 nucleotide noncoding RNAs derived from endogenous genes; they are processed from the stem of a longer hairpin like structure termed a pre-miRNA. (Gene Ontology, GO_0035068)

Link: http://amigo.geneontology.org/amigo/term/GO:0035068
Set type: cellular component

Genes (7):
AGO1, AGO2, AGO3, AGO4, DICER1, TARBP2, TNRC6A
